Organism: Homo sapiens
Source: Harmonizome dataset DGIdb Drug Targets 2026
Set type: drug
Association: protein-drug associations by data aggregation and curation
Measurement: association by data aggregation

Genes (22):
- NAT2 (N-acetyltransferase 2)
- GABRR2 (gamma-aminobutyric acid type A receptor subunit rho2)
- GABRR3 (gamma-aminobutyric acid type A receptor subunit rho3)
- GABRR1 (gamma-aminobutyric acid type A receptor subunit rho1)
- GABRQ (gamma-aminobutyric acid type A receptor subunit theta)
- GABRE (gamma-aminobutyric acid type A receptor subunit epsilon)
- GABRD (gamma-aminobutyric acid type A receptor subunit delta)
- GABRB3 (gamma-aminobutyric acid type A receptor subunit beta3)
- GABRB1 (gamma-aminobutyric acid type A receptor subunit beta1)
- GABRG2 (gamma-aminobutyric acid type A receptor subunit gamma2)
- GABRP (gamma-aminobutyric acid type A receptor subunit pi)
- GABRA3 (gamma-aminobutyric acid type A receptor subunit alpha3)
- GABRB2 (gamma-aminobutyric acid type A receptor subunit beta2)
- GABRA2 (gamma-aminobutyric acid type A receptor subunit alpha2)
- GABRG3 (gamma-aminobutyric acid type A receptor subunit gamma3)
- GABRA1 (gamma-aminobutyric acid type A receptor subunit alpha1)
- GABRA4 (gamma-aminobutyric acid type A receptor subunit alpha4)
- TSPO (translocator protein)
- GABRA5 (gamma-aminobutyric acid type A receptor subunit alpha5)
- GABRG1 (gamma-aminobutyric acid type A receptor subunit gamma1)
- GABRA6 (gamma-aminobutyric acid type A receptor subunit alpha6)
- CYP1A2 (cytochrome P450 family 1 subfamily A member 2)

Gene list: CLONAZEPAM
1,3-Dihydro-2H-1,4-benzodiazepin-2-one in which the hydrogens at positions 5 and 7 are substituted by 2-chlorophenyl and nitro groups, respectively. It is used in the treatment of all types of epilepsy and seizures, as well as myoclonus and associated abnormal movements, and panic disorders. However, its use can be limited by the development of tolerance and by sedation. (Chemical Entities of Biological Interest Ontology, CHEBI_3756)
Link: https://dgidb.org/results?searchType=drug&searchTerms=CLONAZEPAM
